Organism: Xenopus laevis
Source: Gene Ontology annotations
Aspect: molecular function
Evidence codes: IEA electronic annotation; ISS sequence or structural similarity

Genes annotated directly (2):
- ago2.L (argonaute 2, RISC catalytic component L homeolog): enables, IEA; ISS
- ago2.S (argonaute 2, RISC catalytic component S homeolog): enables, IEA

GO term: endoribonuclease activity, cleaving siRNA-paired mRNA
Catalysis of the endonucleolytic cleavage of the mRNA in a double-stranded RNA molecule formed by the base pairing of an mRNA with an siRNA, yielding 5'-phosphomonoesters.
Identifier: GO:0070551
Parent terms: is a RNA endonuclease activity producing 5'-phosphomonoesters, hydrolytic mechanism
